microRNA set: SLC25A22
Species: Homo sapiens
Database: miEAA, miRTarBase mature

microRNAs (45):
- hsa-miR-1-3p
- hsa-miR-1207-5p
- hsa-miR-1224-5p
- hsa-miR-1227-5p
- hsa-miR-124-5p
- hsa-miR-15a-5p
- hsa-miR-15b-5p
- hsa-miR-16-5p
- hsa-miR-1909-3p
- hsa-miR-1915-3p
- hsa-miR-195-5p
- hsa-miR-1972
- hsa-miR-203b-3p
- hsa-miR-206
- hsa-miR-3915
- hsa-miR-3928-3p
- hsa-miR-4260
- hsa-miR-4436b-3p
- hsa-miR-4453
- hsa-miR-4489
- hsa-miR-4514
- hsa-miR-4538
- hsa-miR-4632-5p
- hsa-miR-4650-5p
- hsa-miR-4660
- hsa-miR-4685-5p
- hsa-miR-4689
- hsa-miR-4726-3p
- hsa-miR-4763-3p
- hsa-miR-486-3p
- hsa-miR-5006-5p
- hsa-miR-6085
- hsa-miR-613
- hsa-miR-665
- hsa-miR-6721-5p
- hsa-miR-6722-3p
- hsa-miR-6735-5p
- hsa-miR-6736-3p
- hsa-miR-6764-5p
- hsa-miR-6813-5p
- hsa-miR-6837-5p
- hsa-miR-6840-3p
- hsa-miR-6858-5p
- hsa-miR-6879-5p
- hsa-miR-7843-5p
